GO term: semaphorin receptor activity
Species: Xenopus tropicalis
Database: Gene Ontology annotations
Description: Combining with a semaphorin, and transmitting the signal from one side of the membrane to the other to initiate a change in cell activity.
Identifier: GO:0017154
Parent terms: is a transmembrane signaling receptor activity
Aspect: molecular function
Evidence codes: IBA biological aspect of ancestor; IEA electronic annotation

Genes annotated directly (2):
- plxna3 (plexin A3): enables, IEA
- met (MET proto-oncogene, receptor tyrosine kinase): enables, IEA

Genes annotated directly: enables, IEA; IBA (10):
- nrp1 (neuropilin 1)
- nrp2 (neuropilin 2)
- plxna1 (plexin A1)
- plxna2 (plexin A2)
- plxna4 (plexin A4)
- plxnb1 (plexin B1)
- plxnb2 (plexin B2)
- plxnb3 (plexin B3)
- plxnc1 (plexin C1)
- plxnd1 (plexin D1)
